Organism: Mus musculus
Source: Gene Ontology annotations
Aspect: biological process
Evidence codes: IMP mutant phenotype

Genes annotated directly (1):
- Flrt3 (fibronectin leucine rich transmembrane protein 3): involved in, IMP PMID:18448090

GO term: proepicardium cell migration involved in pericardium morphogenesis
The coordinated movement of a mesenchymal proepicardial cell to the surface of the developing heart.
Identifier: GO:0003345
Parent terms: is a cell migration involved in heart development; part of pericardium morphogenesis
